Organism: Homo sapiens
Source: Human Phenotype Ontology gene annotations

Genes with this phenotype in their diseases (8):
- AIRE (autoimmune regulator): autoimmune polyendocrine syndrome type 1 (OMIM:240300, 8/29); Autoimmune polyendocrinopathy type 1 (ORPHA:3453, occasional)
- CTLA4 (cytotoxic T-lymphocyte associated protein 4): autoimmune lymphoproliferative syndrome due to CTLA4 haploinsufficiency (OMIM:616100, 8/133); Autoimmune lymphoproliferative syndrome due to CTLA4 haploinsuffiency (ORPHA:436159, occasional)
- IFIH1 (interferon induced with helicase C domain 1): Aicardi-Goutieres syndrome 7 (OMIM:615846, 1/5)
- CDH1 (cadherin 1): CDH1-related diffuse gastric and lobular breast cancer syndrome (OMIM:137215)
- LRBA (LPS responsive beige-like anchor protein): combined immunodeficiency due to LRBA deficiency (OMIM:614700, 1/5)
- DEF6 (DEF6 guanine nucleotide exchange factor): immunodeficiency 87 and autoimmunity (OMIM:619573, 1/3)
- NFKB1 (nuclear factor kappa B subunit 1): immunodeficiency, common variable, 12 (OMIM:616576, 1/20)
- TRAF3 (TNF receptor associated factor 3): immunodeficiency 132B (OMIM:621096, 1/1)

Phenotype: Atrophic gastritis
Atrophic gastritis (AG) is a histopathological entity that is characterized by chronic inflammation of the gastric mucosa with loss of gastric glandular cells and replacement by intestinal-type epithelium, pyloric-type glands, and fibrous tissue.
Identifier: HP:0002582
Synonyms: Chronic atrophic gastritis
Parent terms: is a Gastritis
